Gene list: cited4
Organism: Homo sapiens
Source: Harmonizome dataset GeneRIF Biological Term Annotations
Set type: biological term
Association: gene-biological term associations from literature-supported statements describing functions of genes
Measurement: association by literature curation
Cbp/p300-interacting transactivator, with Glu/Asp-rich carboxy-terminal domain, 4. The protein encoded by this intronless gene belongs to the CITED family of transcriptional coactivators that bind to several proteins, including CREB-binding protein (CBP) and p300, via a conserved 32 aa C-terminal motif, and regulate gene transcription. This protein also interacts with transcription factor AP2 (TFAP2), and thus may function as a co-activator for TFAP2. Hypermethylation and transcriptional downregulation of this gene has been observed in oligodendroglial tumors with deletions of chromosomal arms 1p and 19q, and associated with longer recurrence-free and overall survival of patients with oligodendroglial tumors. [provided by RefSeq, Aug 2011] (NCBI Entrez Gene Database, 163732)

Genes (4):
- CITED4 (Cbp/p300 interacting transactivator with ED-rich tail 4)
- CTNNB1 (catenin beta 1)
- FHL2 (four and a half LIM domains 2)
- HIF1A (hypoxia inducible factor 1 subunit alpha)
